# protein localization to cell division site

Organism: Candida parapsilosis CDC317
Source: Gene Ontology annotations
Aspect: biological process
Evidence codes: IEA electronic annotation

A cellular protein localization process in which a protein is transported to, or maintained at, the site of cell division.

Genes annotated directly (1):
- CPAR2_108840 (putative serine/threonine protein kinase): acts upstream of or within, IEA

Further genes annotated to more specific terms (1):
- BNI1 (formin)

Identifier: GO:0072741
Synonyms: protein localisation to cell division site
Parent terms: is a intracellular protein localization
Child terms with annotated genes: protein localization to actomyosin contractile ring (1)
